GO term: genital disc morphogenesis
Species: Drosophila melanogaster
Database: Gene Ontology annotations
Description: The process in which the anatomical structures derived from the genital disc are generated and organized. This includes the transformation of a genital imaginal disc from a monolayered epithelium in the larvae of holometabolous insects into the recognizable adult genital structures, the anal plates and the hind gut.
Identifier: GO:0007483
Synonyms: genital disc metamorphosis
Parent terms: is a imaginal disc morphogenesis; part of genital disc development
Child terms with annotated genes: imaginal disc-derived genitalia morphogenesis (19)
Aspect: biological process
Evidence codes: IMP mutant phenotype; TAS traceable author statement

Genes annotated directly (3):
- dac (dachshund): involved in, TAS PMID:12350340
- lbe (ladybird early): involved in, IMP PMID:9006070
- lbl (ladybird late): involved in, IMP PMID:9006070

Further genes annotated to more specific terms (19):
- Myo61F (Myosin 61F)
- Fas2 (Fasciclin 2)
- puc (puckered)
- Myo31DF (Myosin 31DF)
- slpr (slipper)
- hep (hemipterous)
- Uvrag (UV-resistance associated gene)
- otk2 (off-track2)
- mys (myospheroid)
- tnc (tenectin)
- bsk (basket)
- Rab5 (Rab5)
- Vps25 (Vacuolar protein sorting 25)
- ix (intersex)
- otk (off-track)
- scaf (scarface)
- rpr (reaper)
- N (Notch)
- Pvr (PDGF- and VEGF-receptor related)
